USH2 complex
Homo sapiens, HGNC gene groups

The USH2 complex is localized mainly at the periciliary membrane complex in photoreceptors and the ankle-link of the stereocilia in hair cells. References: PMID:25406310, PMID:23055499, PMID:20502675.

Identifier: HGNC group 1244

Members (4):
- ADGRV1 (adhesion G protein-coupled receptor V1)
- PDZD7 (PDZ domain containing 7)
- USH2A (usherin)
- WHRN (whirlin)
